NORFLOXACIN
Homo sapiens, DGIdb

Targets (4):
- CCL18 (C-C motif chemokine ligand 18): inhibitor; ChEMBL
- EHMT2 (euchromatic histone lysine methyltransferase 2): DTC
- G6PD (glucose-6-phosphate dehydrogenase): PharmGKB
- KDM4E (lysine demethylase 4E): DTC
